microRNA: hsa-miR-1-3p (part 2 of 4)
Species: Homo sapiens
Database: DIANA-TarBase v9

Targets supported by HITS-CLIP, Microarrays, PAR-CLIP, RNA-Seq, pSILAC (2):
- FLNA (filamin A)
- SEC62 (SEC62 preprotein translocation factor)

Targets supported by HITS-CLIP, Microarrays, PAR-CLIP, RPF-Seq, pSILAC (1):
CPSF3

Targets supported by HITS-CLIP, Microarrays, RNA-Seq (43):
ABRACL, ANKIB1, B3GALNT1, C6orf120, CCSAP, CDC20, CDK14, CHSY1, CYLD, ETNK1, H2BC4, HIPK1, INPP5F, KNOP1, MAP4K3, MBOAT2, MMD, MTMR12, NAB1, NANP, NECTIN2, OGFRL1, PIAS3, PLEKHO2, POGK,
PREX1, PTPN9, PUS7L, RSBN1L, SEPHS2, SLC39A9, SOAT1, SOWAHC, SPRED1, TOP2A, TRPS1, UHMK1, USP54, VAMP4, VPS4B, ZDHHC2, ZSCAN31, ZYG11B

Targets supported by HITS-CLIP, Microarrays, RNA-Seq, RPF-Seq (57):
ACAP2 AKAP11 AP3S1 ARF3 ATAD2 ATF1 BACE2 CASP3 CAVIN2 CCND1 CDC50A CITED2 CLCN3 COL8A1 CRTAP CTTNBP2NL DPY19L4 DPYSL2 EAF1 EDIL3 FAM91A1 FBN2 FBXO11 FNBP1L FSTL1
GATAD2A GLCE HLTF HOOK1 LIFR LRP11 MND1 MTPN MTRR MXD4 NECTIN3 NET1 PEG10 PHAX PHC2 PLK2 PTPRG RETREG2 SEC22B SLC5A3 SNX2 SRPK2 STARD7 TGFBR1 TIMP3
TMEM237 TSPAN13 UBA3 UNC50 USP46 ZNF148 ZWILCH

Targets supported by HITS-CLIP, Microarrays, RNA-Seq, RPF-Seq, pSILAC (36):
ABCB7, ABCC4, ARCN1, ATP6V1A, AXL, BRI3BP, CAP1, CBX5, CD109, CORO1C, DDX5, EFR3A, EGFR, EPB41L2, FERMT2, GNA13, KIF2A, LIN7C, MCM6, MET, NOTCH2, PARVA, PDCD10, PPIB, PTBP1,
RCC2, RRBP1, RSF1, SEC23IP, SFXN1, SLC25A1, SMARCA1, THBS1, TPM4, UBR5, ZNF326

Targets supported by HITS-CLIP, Microarrays, RNA-Seq, pSILAC (5):
- FNDC3B (fibronectin type III domain containing 3B)
- ACTN4 (actinin alpha 4)
- ACTN1 (actinin alpha 1)
- CALM1 (calmodulin 1)
- OXCT1 (3-oxoacid CoA-transferase 1)

Targets supported by HITS-CLIP, Microarrays, RPF-Seq (25):
- AGL (amylo-alpha-1,6-glucosidase and 4-alpha-glucanotransferase)
- ALDH6A1 (aldehyde dehydrogenase 6 family member A1)
- ALG5 (ALG5 dolichyl-phosphate beta-glucosyltransferase)
- CERS6 (ceramide synthase 6)
- EFEMP1 (EGF-like fibulin extracellular matrix protein 1)
- ENO2 (enolase 2)
- FAIM (Fas apoptotic inhibitory molecule)
- GLCCI1 (glucocorticoid induced 1)
- MBIP (MAP3K12 binding inhibitory protein 1)
- MYH10 (myosin heavy chain 10)
- PANK3 (pantothenate kinase 3)
- PBX1 (PBX homeobox 1)
- PDS5A (PDS5 cohesin associated factor A)
- PFKFB3 (6-phosphofructo-2-kinase/fructose-2,6-biphosphatase 3)
- PPM1A (protein phosphatase, Mg2+/Mn2+ dependent 1A)
- PTER (phosphotriesterase related)
- RIPK2 (receptor interacting serine/threonine kinase 2)
- RYBP (RING1 and YY1 binding protein)
- SESTD1 (SEC14 and spectrin domain containing 1)
- SH3PXD2B (SH3 and PX domains 2B)
- SLC16A7 (solute carrier family 16 member 7)
- SLC30A9 (solute carrier family 30 member 9)
- SSX2IP (SSX family member 2 interacting protein)
- TLCD4 (TLC domain containing 4)
- XPNPEP3 (X-prolyl aminopeptidase 3)

Targets supported by HITS-CLIP, Microarrays, RPF-Seq, pSILAC (4):
RSRC2 MKI67 AP1M1 SRI

Targets supported by HITS-CLIP, Microarrays, pSILAC (14):
HNRNPA3, UGGT2, PIGT, CACNA2D1, LIMS1, WASF2, EIF4G1, GNAS, KIF5B, CAMK2G, LRP1, CD2AP, FLNC, CTTN

Targets supported by HITS-CLIP, PAR-CLIP (49):
SRSF1, DST, RAB21, DCTN4, TRAPPC1, AGO2, PRDX4, VPS72, CCT4, OGT, VCAN, WWP1, TET3, ACTR3, RICTOR, FZD7, PCDHA10, KMT2C, SGPP1, KLHL15, ANK3, CDKL5, SLC38A2, PCMTD1, KIF3B,
DICER1, SYT1, NSD3, SCAF4, AXIN1, MEX3D, SKIL, CANX, JARID2, ANKRD11, TXNL1, KIAA1586, TNRC6C, RC3H1, CBX3, NFAT5, SON, EIF4G2, PPP2R5C, MT-ND5, RAN, SKI, SMG1, DAPK1

Targets supported by HITS-CLIP, PAR-CLIP, RNA-Seq (7):
- AKAP10 (A-kinase anchoring protein 10)
- CHML (CHM like Rab escort protein)
- DDHD1 (DDHD domain containing 1)
- EMP1 (epithelial membrane protein 1)
- LATS1 (large tumor suppressor kinase 1)
- MAPK1 (mitogen-activated protein kinase 1)
- TCF4 (transcription factor 4)

Targets supported by HITS-CLIP, PAR-CLIP, RNA-Seq, RPF-Seq (14):
AP1G1, ARPP19, ATG3, ATP1A1, CNOT1, H3C1, HMGCS1, MAP1A, MAP1B, MARVELD1, MYO10, PCBP2, PPP4R3B, WBP2

Targets supported by HITS-CLIP, PAR-CLIP, RNA-Seq, RPF-Seq, pSILAC (4):
CLTC MACROD1 SEC61A1 XPOT

Targets supported by HITS-CLIP, PAR-CLIP, RPF-Seq (14):
- ZNF460 (zinc finger protein 460)
- ALDH18A1 (aldehyde dehydrogenase 18 family member A1)
- NMT1 (N-myristoyltransferase 1)
- LPP (LIM domain containing preferred translocation partner in lipoma)
- UBE3A (ubiquitin protein ligase E3A)
- BAZ1B (bromodomain adjacent to zinc finger domain 1B)
- ZNF24 (zinc finger protein 24)
- RALGPS2 (Ral GEF with PH domain and SH3 binding motif 2)
- BOD1L1 (biorientation of chromosomes in cell division 1 like 1)
- TAF6 (TATA-box binding protein associated factor 6)
- SMAD2 (SMAD family member 2)
- ZNF281 (zinc finger protein 281)
- SRRM2 (serine/arginine repetitive matrix 2)
- STARD3NL (STARD3 N-terminal like)

Targets supported by HITS-CLIP, PAR-CLIP, RPF-Seq, pSILAC (2):
SRSF4, STK24

Targets supported by HITS-CLIP, PAR-CLIP, pSILAC (7):
ARID2 DDX6 HERC2 RBM12B RBM39 RNF213 TRA2B

Targets supported by HITS-CLIP, RNA-Seq (146):
- ABHD2 (abhydrolase domain containing 2, acylglycerol lipase)
- ABI2 (abl interactor 2)
- ABR (ABR activator of RhoGEF and GTPase)
- ADGRA3 (adhesion G protein-coupled receptor A3)
- ADNP2 (ADNP homeobox 2)
- AKAP9 (A-kinase anchoring protein 9)
- ALCAM (activated leukocyte cell adhesion molecule)
- APEX1 (apurinic/apyrimidinic endodeoxyribonuclease 1)
- ARPC3 (actin related protein 2/3 complex subunit 3)
- ARPC5L (actin related protein 2/3 complex subunit 5 like)
- ASXL2 (ASXL transcriptional regulator 2)
- ATP5PF (ATP synthase peripheral stalk subunit F6)
- ATRX (ATRX chromatin remodeler)
- BBX (BBX high mobility group box domain containing)
- BTBD2 (BTB domain containing 2)
- CAB39 (calcium binding protein 39)
- CAPZA1 (capping actin protein of muscle Z-line subunit alpha 1)
- CASD1 (CAS1 domain sialic acid O acetyltransferase 1)
- CBX1 (chromobox 1)
- CCDC88A (coiled-coil and HOOK domain protein 88A)
- CCND2 (cyclin D2)
- CCP110 (centriolar coiled-coil protein 110)
- CDC42BPA (CDC42 binding protein kinase alpha)
- CLIC4 (CLIC family member 4)
- COMMD9 (COMM domain containing 9)
- COX7C (cytochrome c oxidase subunit 7C)
- CPNE3 (copine 3)
- CRIM1 (cysteine rich transmembrane BMP regulator 1)
- CTSB (cathepsin B)
- DAP (death associated protein)
- DCAF6 (DDB1 and CUL4 associated factor 6)
- DDX19A (DEAD-box helicase 19A)
- DHCR24 (24-dehydrocholesterol reductase)
- EIF1B (eukaryotic translation initiation factor 1B)
- EIF6 (eukaryotic translation initiation factor 6)
- ELOVL5 (ELOVL fatty acid elongase 5)
- ENPP4 (ectonucleotide pyrophosphatase/phosphodiesterase 4)
- EPB41L5 (erythrocyte membrane protein band 4.1 like 5)
- EPRS1 (glutamyl-prolyl-tRNA synthetase 1)
- ERG28 (ergosterol biosynthesis 28 homolog)
- FASN (fatty acid synthase)
- FBXO28 (F-box protein 28)
- FGFRL1 (fibroblast growth factor receptor like 1)
- FOXJ3 (forkhead box J3)
- GABRB3 (gamma-aminobutyric acid type A receptor subunit beta3)
- GAS2L1 (growth arrest specific 2 like 1)
- GLG1 (golgi glycoprotein 1)
- GLIPR1 (GLI pathogenesis related 1)
- GTF2H5 (general transcription factor IIH subunit 5)
- H2AC6 (H2A clustered histone 6)
- HBP1 (HMG-box transcription factor 1)
- HCFC1 (host cell factor C1)
- HNRNPK (heterogeneous nuclear ribonucleoprotein K)
- IGSF8 (immunoglobulin superfamily member 8)
- ITFG1 (integrin alpha FG-GAP repeat containing 1)
- ITPR1 (inositol 1,4,5-trisphosphate receptor type 1)
- JOSD1 (Josephin domain containing 1)
- KIAA1549L (KIAA1549 like)
- LAMB1 (laminin subunit beta 1)
- LIMCH1 (LIM and calponin homology domains 1)
- LMBR1 (limb development membrane protein 1)
- LMBRD2 (LMBR1 domain containing 2)
- LSM3 (LSM3 homolog, U6 small nuclear RNA and mRNA degradation associated)
- MAGED2 (MAGE family member D2)
- MANEA (mannosidase endo-alpha)
- MAP2K1 (mitogen-activated protein kinase kinase 1)
- MEGF10 (multiple EGF like domains 10)
- MGST3 (microsomal glutathione S-transferase 3)
- MID1IP1 (MID1 interacting protein 1)
- MRAS (muscle RAS oncogene homolog)
- MRPS10 (mitochondrial ribosomal protein S10)
- MSL2 (MSL complex subunit 2)
- MTAP (methylthioadenosine phosphorylase)
- MYO5A (myosin VA)
- NAV1 (neuron navigator 1)
- NCBP1 (nuclear cap binding protein subunit 1)
- NEDD4L (NEDD4 like E3 ubiquitin protein ligase)
- NEO1 (neogenin 1)
- NR2F1 (nuclear receptor subfamily 2 group F member 1)
- NRGN (neurogranin)
- OLFM1 (olfactomedin 1)
- OSER1 (oxidative stress responsive serine rich 1)
- PEG3 (paternally expressed 3)
- PEMT (phosphatidylethanolamine N-methyltransferase)
- PHLDA1 (pleckstrin homology like domain family A member 1)
- PIK3R1 (phosphoinositide-3-kinase regulatory subunit 1)
- PITPNM1 (phosphatidylinositol transfer protein membrane associated 1)
- PLD3 (phospholipase D family member 3)
- PMP22 (peripheral myelin protein 22)
- POP7 (POP7 ribonuclease P/MRP subunit)
- PRKAR2B (protein kinase cAMP-dependent type II regulatory subunit beta)
- PTDSS1 (phosphatidylserine synthase 1)
- PTPA (protein phosphatase 2 phosphatase activator)
- PUS1 (pseudouridine synthase 1)
- QKI (QKI, KH domain containing RNA binding)
- R3HDM1 (R3H domain containing 1)
- RAB18 (RAB18, member RAS oncogene family)
- RAB2A (RAB2A, member RAS oncogene family)
- RAP2A (RAP2A, member of RAS oncogene family)
- RBFOX2 (RNA binding fox-1 homolog 2)
- RC3H2 (ring finger and CCCH-type domains 2)
- RNF19A (ring finger protein 19A, RBR E3 ubiquitin protein ligase)
- RPTOR (regulatory associated protein of MTOR complex 1)
- RTN3 (reticulon 3)
- SC5D (sterol-C5-desaturase)
- SCG5 (secretogranin V)
- SCOC (short coiled-coil protein)
- SEL1L3 (SEL1L family member 3)
- SELENOF (selenoprotein F)
- SERINC1 (serine incorporator 1)
- SGCB (sarcoglycan beta)
- SLC20A1 (solute carrier family 20 member 1)
- SLC25A37 (solute carrier family 25 member 37)
- SMARCA4 (SWI/SNF related BAF chromatin remodeling complex subunit ATPase 4)
- SMG7 (SMG7 nonsense mediated mRNA decay factor)
- SMURF1 (SMAD specific E3 ubiquitin protein ligase 1)
- SNRPD2 (small nuclear ribonucleoprotein D2 polypeptide)
- SNX14 (sorting nexin 14)
- SOS1 (SOS Ras/Rac guanine nucleotide exchange factor 1)
- ST6GALNAC5 (ST6 N-acetylgalactosaminide alpha-2,6-sialyltransferase 5)
- STIM2 (stromal interaction molecule 2)
- STK38L (serine/threonine kinase 38 like)
- SURF4 (surfeit 4)
- SV2A (synaptic vesicle glycoprotein 2A)
- TAF2 (TATA-box binding protein associated factor 2)
- TAOK1 (TAO kinase 1)
- TCEAL8 (transcription elongation factor A like 8)
- TCF25 (TCF25 ribosome quality control complex subunit)
- TCFL5 (transcription factor like 5)
- TFAP2A (transcription factor AP-2 alpha)
- TFE3 (transcription factor binding to IGHM enhancer 3)
- TM2D2 (TM2 domain containing 2)
- TMED7 (transmembrane p24 trafficking protein 7)
- TMEM250 (transmembrane protein 250)
- TRAF3 (TNF receptor associated factor 3)
- TRMT61B (tRNA methyltransferase 61B)
- TRRAP (transformation/transcription domain associated protein)
- UAP1 (UDP-N-acetylglucosamine pyrophosphorylase 1)
- UBE2L3 (ubiquitin conjugating enzyme E2 L3)
- UQCRB (ubiquinol-cytochrome c reductase binding protein)
- VPS35L (VPS35 endosomal protein sorting factor like)
- WNK1 (WNK lysine deficient protein kinase 1)
- YDJC (YdjC chitooligosaccharide deacetylase homolog)
- YEATS2 (YEATS domain containing 2)
- ZMAT2 (zinc finger matrin-type 2)
- ZNHIT1 (zinc finger HIT-type containing 1)

Targets supported by HITS-CLIP, RNA-Seq, RPF-Seq (132):
COL3A1 PNMA1 CCNC FBXO3 BTBD3 IL7R TNS3 DCK TSPAN14 H2AX JTB LUZP1 ZMYND11 MEN1 NAGA UBQLN1 GDI1 MGAT5 MAP3K2 PALLD RAB6A ZNF185 MACIR ECH1 JUND
LCLAT1 NFYA ZFP36L2 EEIG2 ABHD3 ACTR10 MTREX GXYLT1 CSNK1A1 AGFG1 SNTB2 PSMG2 IGFBP5 SLC11A2 TMEM33 GOLM2 FAM32A ERLIN1 ANKRD10 SLC44A2 TM9SF3 HIF1A FOSL2 MAN1A1 IGFBP4
NHLRC2 CNP INCENP DNAJB14 TBC1D9B NEGR1 ADD3 AKT3 RPS6KA3 IFNAR1 STRN AP2A1 FHL1 PLOD3 CACUL1 MICAL2 FAM162A MPLKIP ADNP SMAD4 CHD8 TNPO2 NT5C3A EFNA5 FAM120A
MIX23 RHOBTB3 KDM5C SS18 NUMB KITLG KTN1 TBC1D20 HSPA14 WWTR1 MOSMO MOB3A ARPC1A NADK2 MTA3 PIAS1 GSS SPOCK1 RAB29 F3 SLC71A2 AFF4 PPP6R1 CRYZ HSPA4L
PLXND1 SLC31A1 TM7SF3 ID3 HERPUD1 EPB41L1 DAG1 NF1 TMEM35B BPNT2 NCAM1 TBC1D23 LRP8 PAQR3 COA3 NEMF PRKCI H3C10 H2AC7 SCAMP1 CSNK1D CDC73 SLC7A2 GNA12 TRIM44
NR1D2 PAM SDCBP ITGAV FKBP9 PALS1 COL12A1

Targets supported by HITS-CLIP, RNA-Seq, RPF-Seq, pSILAC (21):
CALM2, CAPRIN1, CDC42, DNAJB1, FUBP1, G3BP2, GOLPH3, H3-5, HSPD1, HYI, IRF2BPL, L1CAM, MPRIP, MSH6, NRP1, NXN, OSBPL10, PTPN1, RAB34, RDH14, SMARCB1

Targets supported by HITS-CLIP, RNA-Seq, pSILAC (12):
- ARID1A (AT-rich interaction domain 1A)
- ATP6V0A1 (ATPase H+ transporting V0 subunit a1)
- LETM1 (leucine zipper and EF-hand containing transmembrane protein 1)
- ELP1 (elongator acetyltransferase complex subunit 1)
- WDR33 (WD repeat domain 33)
- UTRN (utrophin)
- ALDH2 (aldehyde dehydrogenase 2 family member)
- FMNL2 (formin like 2)
- COIL (coilin)
- LRRC8D (leucine rich repeat containing 8 VRAC subunit D)
- DNAJC10 (DnaJ heat shock protein family (Hsp40) member C10)
- PRKDC (protein kinase, DNA-activated, catalytic subunit)

Targets supported by HITS-CLIP, RPF-Seq (197):
ACO2 ACTR8 ALAD ALPL ARFGEF2 ARMC9 ASAP2 ATF2 ATP11A ATP6V0E2 ATP9A BGN BMI1 CA2 CC2D1B CCDC6 CDYL2 CHD4 CHST10 CIT CNOT4 CNOT8 COPS9 COQ10B CPT2
CREM CSTF2T CTXN1 DEDD DLST DNM1 DYNLL2 ECI2 EGLN1 EIF1AX ELF1 ENDOV ERC1 ERLIN2 ESYT2 ETV3 EXOC5 FAF2 FAM168A FAM20B FEM1B FKBP10 FLOT1 FMC1-LUC7L2 FOXK2
FUT8 GALC GDA GDAP2 GPC4 GPD1L GPRASP2 H2AC13 H2AC14 H2AC17 H2AC25 H2AC8 H2BC17 H3C4 HADHA HERC3 HMGN3 HNRNPLL HNRNPUL2 HOMER1 IDH2 IFT20 IGFBP3 INSIG2 INTS1
IRF2BP2 ITGB1BP1 KCMF1 KGD4 KIFAP3 KLF6 KLHL18 LANCL2 LUC7L2 MDP1 MED14 MED29 MEF2A MEGF9 MIMS1 MIMS2 MRTFB MSI2 MYEF2 MYO1E NCKAP1 NEK9 NR2C2 NRARP NUP153
OCRL PANK2 PCBP1 PCDH9 PDK1 PDLIM5 PIP4K2B PLEKHA1 PPAN PPAN-P2RY11 PPP1R3C PRELID3B PRKACA PRMT2 PRPS2 PRRG1 PTPN14 PURB RAB3GAP1 RAB8B RAC1 RAP1A RHOT1 RIDA RLIM
RNF126 ROCK2 ROGDI RPRD1A RRAGC SAMD4B SETD3 SGK1 SH3BGRL2 SLC23A2 SLC25A36 SLC30A1 SLC9A6 SLFN5 SMAP2 SMARCAD1 SNF8 SNIP1 SNX27 SPTAN1 SPTBN1 SPTLC2 STAG1 STAM2 STAT1
STK25 STX1B STX7 SUDS3 SUN2 TADA1 TAGLN TAMM41 TBL1XR1 TCF7L2 TCP11L1 TENT4B TFCP2 THOC2 TMEM170A TMEM181 TMEM185B TMF1 TNFRSF10A TNFRSF21 TOE1 TOP2B TOX TRMT2A TSLIG3B
TSPAN9 UBAP1 UBP1 UBQLN2 UBXN7 URI1 USP10 USP32 VKORC1L1 VPS50 WASF1 WIPF2 XPR1 ZC3H7B ZC4H2 ZCCHC24 ZFP36L1 ZFYVE21 ZMYND8 ZNF22 ZNF451 ZNF655

Targets supported by HITS-CLIP, RPF-Seq, pSILAC (17):
- MATR3 (matrin 3)
- ATL3 (atlastin GTPase 3)
- IPO9 (importin 9)
- FUBP3 (far upstream element binding protein 3)
- USP33 (ubiquitin specific peptidase 33)
- UGGT1 (UDP-glucose glycoprotein glucosyltransferase 1)
- BCKDHB (branched chain keto acid dehydrogenase E1 subunit beta)
- EXOC3 (exocyst complex component 3)
- ORMDL2 (ORMDL sphingolipid biosynthesis regulator 2)
- LEMD3 (LEM domain containing 3)
- RO60 (Ro60, Y RNA binding protein)
- PHLDB2 (pleckstrin homology like domain family B member 2)
- PYGB (glycogen phosphorylase B)
- PIGS (phosphatidylinositol glycan anchor biosynthesis class S)
- ARGLU1 (arginine and glutamate rich 1)
- DDX42 (DEAD-box helicase 42)
- SRRM1 (serine and arginine repetitive matrix 1)

Targets supported by HITS-CLIP, Western Blot (1):
TP53BP1

Targets supported by HITS-CLIP, pSILAC (23):
- DNAAF5 (dynein axonemal assembly factor 5)
- STXBP3 (syntaxin binding protein 3)
- PPP4R3A (protein phosphatase 4 regulatory subunit 3A)
- ZNF638 (zinc finger protein 638)
- CSTF3 (cleavage stimulation factor subunit 3)
- TTC17 (tetratricopeptide repeat domain 17)
- RBM28 (RNA binding motif protein 28)
- SMARCC1 (SWI/SNF related BAF chromatin remodeling complex subunit C1)
- MAN1B1 (mannosidase alpha class 1B member 1)
- PPP2R2A (protein phosphatase 2 regulatory subunit Balpha)
- SEC16A (SEC16 homolog A, endoplasmic reticulum export factor)
- CALM3 (calmodulin 3)
- TMEM87A (transmembrane protein 87A)
- INTS6 (integrator complex subunit 6)
- SYNE1 (spectrin repeat containing nuclear envelope protein 1)
- ANKRD17 (ankyrin repeat domain 17)
- ZNF207 (zinc finger protein 207)
- HNRNPA1 (heterogeneous nuclear ribonucleoprotein A1)
- RRM1 (ribonucleotide reductase catalytic subunit M1)
- MON2 (MON2 regulator of endosome-to-Golgi trafficking)
- SYNE2 (spectrin repeat containing nuclear envelope protein 2)
- H2AC20 (H2A clustered histone 20)
- ITGA1 (integrin subunit alpha 1)

Targets supported by Luciferase Reporter Assay (1):
HCN2

Targets supported by Luciferase Reporter Assay, Microarrays, RNA-Seq, RPF-Seq (1):
- XPO6 (exportin 6)

Targets supported by Luciferase Reporter Assay, Microarrays, RNA-Seq, RPF-Seq, Western Blot (1):
NOTCH3

Targets supported by Luciferase Reporter Assay, Microarrays, RNA-Seq, RPF-Seq, Western Blot, pSILAC, qPCR (1):
- PTMA (prothymosin alpha)

Targets supported by Luciferase Reporter Assay, Microarrays, RNA-Seq, RPF-Seq, pSILAC (1):
G6PD

Targets supported by Luciferase Reporter Assay, Microarrays, RPF-Seq (1):
SOX9

Targets supported by Luciferase Reporter Assay, Microarrays, Western Blot (1):
- EDN1 (endothelin 1)

Targets supported by Luciferase Reporter Assay, RNA-Seq, RPF-Seq, pSILAC (1):
TKT

Targets supported by Microarrays (798):
ABCA7, ABCB10, ABCB5, ABCC10, ABCC3, ABHD13, ABLIM3, ABRAXAS1, ACADL, ACSL3, ACTMAP, ACTR3C, ACYP1, ADAMTSL4, ADAT1, ADGRD1, ADGRG2, ADIRF, ADRA2A, AGA, AGAP4, AGBL2, AGPS, AIFM2, AIM2,
AK4, AKAP4, AKAP7, AKR1B10, AKR1D1, ALG13, ALKBH6, ALPP, ALS2, AMDHD1, AMZ1, ANAPC4, ANGPTL4, ANKRD36B, ANKRD50, APOLD1, ARHGAP11A, ARHGAP19, ARHGEF3, ARL15, ARL6, ARLN, ARMCX1, ARMCX3, ARMCX4,
ARMCX5, ASB13, ASRGL1, ATG14, ATG4C, ATMIN, ATP2C1, ATP6V0E1, ATP8B1, ATPAF1, AURKB, AUTS2, B4GAT1, BARD1, BBOF1, BBS10, BBS2, BBS7, BCAN, BCAP29, BCAS4, BCDIN3D, BCL6B, BCLAF3, BICRAL,
BLM, BMPR1B, BMS1, BNC2, BORA, BORCS8-MEF2B, BRCA2, BRDT, BTC, BTN3A3, C12orf60, C14orf93, C16orf46, C17orf75, C1D, C1orf216, C1orf56, C2CD5, C2orf42, C2orf76, C3orf80, C6orf118, C6orf62, C8orf76, CA3,
CADM1, CALML4, CALR, CAMTA1, CARD6, CARMIL1, CBLB, CBLN2, CBY2, CCDC121, CCDC15, CCDC170, CCDC180, CCDC28A, CCDC54, CCDC80, CCDC88C, CCNA2, CCNG2, CCT5, CD274, CD276, CDC23, CDC7, CDCA8,
CDK20, CEL, CENPC, CEP131, CEP162, CEP164, CEP295, CEP44, CEP55, CEP68, CIBAR1, CKS1B, CLEC1A, CLGN, CLXN, CMKLR2, CMTM4, CNRIP1, CNTNAP3, COG6, COTL1, CPS1, CREB3L4, CRYBG1, CRYBG3,
CRYGS, CSTF1, CTBS, CTC1, CTNNBL1, CTPS2, CWF19L2, CXADR, CXCL1, CXCL2, CXCL3, CXCL8, CYP1A1, CYP20A1, CYP2U1, DACT1, DBF4, DCP1B, DDHD2, DDX19B, DDX60, DDX60L, DEFB125, DENND1A, DEPDC1,
DEPDC1B, DHFR2, DHX29, DHX9, DIO3, DIPK1A, DISP1, DKK1, DLGAP5, DMTN, DNAJC8, DNER, DNM3, DNMT3B, DOK6, DPY19L3, DRC10, DTD2, DTX1, DTX3L, DYNC2LI1, DZIP1, DZIP3, E2F8, ECM2,
ECT2, EDN2, EEF1AKMT1, EEIG1, EFCAB7, EID2B, ELAC1, ELF3, EMC2, EML1, EML3, ENSG00000268744, EOGT, EPHA5, EPS15, EPS8, ERCC5, ERCC6L, ERCC6L2, ESPL1, ETAA1, ETFDH, ETNPPL, ETV7, EVA1B,
EVA1C, EZH2, F11R, F2RL1, FAM110C, FAM167A, FAM169A, FAM241B, FAM76B, FAM81A, FANCE, FAR2, FBLN2, FBXL15, FBXW7, FEN1, FGF13, FGFR2, FHDC1, FIGN, FILIP1, FIRRM, FKTN, FOSB, FOXN4,
FPGT, FRK, FRMD7, FTSJ3, FUCA1, GABPB2, GAN, GATA3, GCFC2, GDAP1, GGCX, GIMAP4, GIN1, GJB3, GJC1, GK5, GLI2, GLI3, GLS2, GMPS, GNL3, GNRHR, GOLGA8N, GPAM, GPAT4,
GPER1, GPR137C, GPR180, GPR83, GPRASP3, GPX8, GRB14, GTSE1, GZF1, H3C11, HACD1, HARBI1, HARS2, HAUS6, HAUS7, HAUS8, HCN4, HDAC4, HECTD2, HERC5, HESX1, HEXIM2, HIF3A, HJURP, HMMR,
HORMAD1, HOXC13, HRCT1, HS3ST5, HSD3B7, HSPBAP1, IER5, IFIT3, IFIT5, IFT70A, IFT74, IFT80, IL27RA, IL6, INTS2, INTS6L, IQGAP1, IRAK4, ISL1, ISY1, JADE3, JKAMP, KANK4, KAT2B, KATNA1,
KBTBD6, KBTBD7, KCND1, KCTD21, KDM2B, KDSR, KIF23, KIF24, KLF13, KLHDC4, KLHDC9, KLHL3, KLK12, KMT5B, KNCN, L3MBTL3, LACTB2, LAMA1, LAMP2, LAMP3, LCA5L, LDLRAD4, LHX4, LIMS2, LIPC,
LLPH, LNX2, LRP5, LRRCC1, LRRN2, LSM5, LSM8, LUM, LY6D, LY6G5C, LYPD1, MAGEA1, MAGEA11, MAGEB3, MAL2, MAMDC2, MANSC1, MAP4K2, MAPK9, MATCAP2, MECOM, MEF2C, MEIS1, MEIS2, MELK,
METTL14, METTL18, METTL25, METTL4, MGP, MICB, MICU2, MINDY2, MIR1915HG, MKX, MLH3, MMACHC, MME, MNS1, MOB3B, MOBP, MON1B, MPP7, MSANTD2, MT1F, MTCL1, MTCP1, MTIF2, MTRES1, MUC16,
MX1, MXD1, MYO5C, MYOCD, NAA80, NAP1L1, NAT1, NBL1, NCAPG2, NCAPH, NCF2, NCKAP5, NCR3LG1, NDC80, NDUFAF5, NEDD1, NEFL, NEK2, NEURL1B, NEXN, NFATC3, NID2, NIPSNAP3A, NLRC5, NOSTRIN,
NOX4, NPHP1, NPHP3, NR1H3, NR3C2, NR5A2, NTAQ1, NUDT16L1, NUDT6, NXPH2, OAS3, OASL, OBI1, OMA1, OPA1, OPN3, OSBPL7, OSR2, OTUD1, OXTR, PABIR2, PABPC4L, PACS2, PAF1, PALB2,
PAN2, PAN3, PAQR5, PARG, PARP16, PARPBP, PASK, PATL1, PAX3, PCDHB14, PCED1B, PCOLCE2, PCSK1, PDCD6IP, PDHX, PEAR1, PEX1, PEX19, PEX7, PFKP, PGCKA1, PHF14, PHKA1, PHYH, PI16,
PI3, PIBF1, PIGF, PIN4, PITX2, PJA1, PKD1L1, PKD2, PKIB, PLA2G12A, PLAGL2, PLCXD3, PLEKHA7, PLEKHG2, PLEKHH2, PLK1, PLPP6, PLSCR4, PLXNA4, PMCH, POC1B, POGLUT2, POLI, POLR3G, POLR3GL,
POMT1, POP1, PPIL1, PPL, PPM1H, PRIMA1, PRIMPOL, PRKAA1, PRKG2, PROC, PROS1, PRR15, PRTFDC1, PSG11, PSG3, PSG6, PSG9, PSKH1, PSMA5, PSMC2, PSMD13, PTPN22, PTPRD, PTPRM, PTPRO
